Phenotype: dystrophic muscle
Species: Mus musculus
Database: Mouse Genome Informatics, Mammalian Phenotype annotations of single-gene genotypes
Description: progressive weakness and wasting of muscle
Identifier: MP:0000752
Parent terms: is a abnormal muscle morphology

Genes whose perturbation gives this phenotype (34):
- Chkb (choline kinase beta): Chkb<rmd>/Chkb<rmd> PMID:16371353
- Sgca (sarcoglycan, alpha (dystrophin-associated glycoprotein)): Sgca<tm1Kcam>/Sgca<tm1Kcam> PMID:9744877; Sgca<tm2Kcam>/Sgca<tm2Kcam> PMID:18252746; Sgca<tm2Kcam>/Sgca<tm2Kcam> PMID:28797108
- Pomgnt1 (protein O-linked mannose beta 1,2-N-acetylglucosaminyltransferase): Pomgnt1<Gt(OST179231)Lex>/Pomgnt1<Gt(OST179231)Lex> PMID:16458488; Pomgnt1<tm1Stk>/Pomgnt1<tm1Stk> PMID:19114101
- Dag1 (dystroglycan 1): Dag1<tm4.1Kcam>/Dag1<tm4.1Kcam> PMID:21388311
- Dtna (dystrobrevin alpha): Dtna<tm1Jrs>/Dtna<tm1Jrs> PMID:10559919
- Maml1 (mastermind like transcriptional coactivator 1): Maml1<tm1Mkit>/Maml1<tm1Mkit> PMID:17535917
- Col4a1 (collagen, type IV, alpha 1): Col4a1<tm1.1Ics>/Col4a1<tm1.1Ics> PMID:26260163; Col4a1<tm1.1Ics>/Col4a1<+> PMID:26260163
- Htra2 (HtrA serine peptidase 2): Htra2<mnd2>/Htra2<mnd2> PMID:8325640
- Sgcg (sarcoglycan, gamma (dystrophin-associated glycoprotein)): Sgcg<tm1Mcn>/Sgcg<tm1Mcn> PMID:9732288; Sgcg<tm1Oza>/Sgcg<tm1Oza> PMID:12609501
- Scn8a (sodium channel, voltage-gated, type VIII, alpha): Scn8a<dmu>/Scn8a<dmu> PMID:11532991; Scn8a<dmu>/Scn8a<med> PMID:11532991
- Scyl1 (SCY1-like 1 (S. cerevisiae)): Scyl1<tm1.1Spel>/Scyl1<tm1.1Spel> PMID:23175812
- Syne1 (spectrin repeat containing, nuclear envelope 1): Syne1<tm1.1Mcn>/Syne1<tm1.1Mcn> PMID:19008300
- nmf391: nmf391/nmf391
- Capn3 (calpain 3): Capn3<tm1Jsb>/Capn3<tm1Jsb> PMID:11134085; Capn3<tm1.1Hiso>/Capn3<tm1.1Hiso> PMID:20592470
- Sgcb (sarcoglycan, beta (dystrophin-associated glycoprotein)): Sgcb<tm1Kcam>/Sgcb<tm1Kcam> PMID:10678176; Sgcb<tm1Oza>/Sgcb<tm1Oza> PMID:10441321
- Tnfsf11 (tumor necrosis factor (ligand) superfamily, member 11): Tnfsf11<gum>/Tnfsf11<gum> PMID:26234751
- Fkrp (fukutin related protein): Fkrp<tm1Itl>/Fkrp<tm1Itl> PMID:20675713; Fkrp<tvrm53>/Fkrp<tvrm53> PMID:28859131
- Ttn (titin): Ttn<tm1.1Isrd>/Ttn<+> PMID:20855473; Ttn<tm1.1Isrd>/Ttn<tm1.1Isrd> PMID:20855473
- Lama2 (laminin, alpha 2): Lama2<tm1Eeng>/Lama2<tm1Eeng> PMID:10616210; Lama2<tm1Eeng>/Lama2<tm1Eeng> PMID:9710454; Lama2<dy-2J>/Lama2<dy-2J> PMID:9710454; 8 more
- Des (desmin): Des<tm1.1Ccrs>/Des<tm1.1Ccrs> PMID:25394388
- Lmna (lamin A): Lmna<tm1Stw>/Lmna<tm1Stw> PMID:10579712; Lmna<tm1Gbon>/Lmna<tm1Gbon> PMID:15548545
- Itga7 (integrin alpha 7): Itga7<tm1Umr>/Itga7<tm1Umr> PMID:9354797
- Trim32 (tripartite motif-containing 32): Trim32<tm1Spc>/Trim32<tm1Spc> PMID:21775502
- Dysf (dysferlin): Dysf<im>/Dysf<im> PMID:10508505; Dysf<tm1Kcam>/Dysf<tm1Kcam> PMID:12736685; Dysf<tm1.1Mdcb>/Dysf<tm1.1Mdcb> PMID:30292141
- Large1 (LARGE xylosyl- and glucuronyltransferase 1): Large1<myd>/Large1<myd> PMID:939913; Large1<myd>/Large1<myd> PMID:19017726
- Dmd (dystrophin, muscular dystrophy): Dmd<mdx>/Dmd<mdx> PMID:26566673; Dmd<mdx>/? PMID:12917328; Dmd<mdx>/Y PMID:6583703; 9 more
- Cav3 (caveolin 3): Cav3<tm1Mls>/Cav3<tm1Mls> PMID:11259414
- Tln2 (talin 2): Tln2<tm2Crit>/Tln2<tm2Crit> PMID:22925892
- Zmpste24 (zinc metallopeptidase, STE24): Zmpste24<tm1Otin>/Zmpste24<tm1Otin> PMID:11923874
- Gt(ROSA)26Sor (gene trap ROSA 26, Philippe Soriano): Gt(ROSA)26Sor<tm407(H1/tetO-RNAi:Large)Arte>/Gt(ROSA)26Sor<+> PMID:24132234
- B4gat1 (beta-1,4-glucuronyltransferase 1): B4gat1<m1Ddg>/B4gat1<m1Ddg> PMID:23217742; B4gat1<m1Ddg>/B4gat1<tm1(KOMP)Vlcg> PMID:23217742
- Ostes: Ostes/Ostes PMID:17574766
- Sgcd (sarcoglycan, delta (dystrophin-associated glycoprotein)): Sgcd<tm1Kcam>/Sgcd<tm1Kcam> PMID:10481911; Sgcd<tm1Mcn>/Sgcd<tm1Mcn> PMID:10862711; Sgcd<tm1Mcn>/Sgcd<tm1Mcn> PMID:28797108
- Asah1 (N-acylsphingosine amidohydrolase 1): Asah1<tm1.2Geno>/Asah1<tm1.2Geno> PMID:29908121
